P00034 Integrin signalling pathway
Mus musculus, miEAA, miRWalk Pathways mature

microRNAs (41):
- mmu-let-7b-5p
- mmu-miR-103-3p
- mmu-miR-107-3p
- mmu-miR-124-3p
- mmu-miR-126a-3p
- mmu-miR-133a-3p
- mmu-miR-133a-5p
- mmu-miR-136-5p
- mmu-mir-137
- mmu-miR-149-5p
- mmu-miR-155-5p
- mmu-miR-15a-5p
- mmu-miR-17-5p
- mmu-miR-181a-5p
- mmu-miR-190a-5p
- mmu-miR-19b-3p
- mmu-miR-1a-3p
- mmu-miR-22-3p
- mmu-miR-223-3p
- mmu-miR-24-3p
- mmu-miR-26a-5p
- mmu-miR-297a-5p
- mmu-mir-29a
- mmu-miR-29a-3p
- mmu-miR-29b-3p
- mmu-miR-29c-3p
- mmu-miR-301b-3p
- mmu-miR-30e-5p
- mmu-miR-324-3p
- mmu-miR-340-5p
- mmu-miR-34a-5p
- mmu-miR-34b-5p
- mmu-miR-362-5p
- mmu-miR-425-5p
- mmu-miR-451a
- mmu-miR-541-5p
- mmu-miR-758-3p
- mmu-miR-7b-5p
- mmu-miR-883a-5p
- mmu-miR-9-5p
- mmu-miR-92a-3p
